HETEROTAXY, VISCERAL, 6, AUTOSOMAL
Homo sapiens, DisGeNET, all sources

UMLS: C3553676
Class: Disease or Syndrome

Score 0.3 or more (1):
CFAP53

Score 0.1 to 0.3 (29):
ACVR2B, AP1B1, DNAH5, MEGF8, PCSK5, RFX3, ZIC3, DNAH11, FOXH1, SLIT2, DNAI1, ODAD2, CFC1, CC2D2A, CPLANE2, BICC1, IFT74, CEP290, TMEM67, DRC1, MMP21, CIROZ, ANKS6, TBC1D32, WDR62,
DEMA1, CCDC39, DNAAF3, CFC1B
